TOPORS (TOP1 binding arginine/serine rich protein, E3 ubiquitin ligase)
Homo sapiens, RegNetwork

Targets (404):
AACS, AAK1, ABCC6P2, ACE, ACTRT3, ADCY6, ADGRD1, ALDH3B1, ALDOC, ALKAL1, ALOX12, AMMECR1, ANGPT1, ANKRD9, APCDD1L, AQP1, AR, ARFGEF2, ARHGEF12, ARHGEF25, ASIC2, ATOH8, AVPR1B, AVPR2, B4GALT2,
B4GALT7, C18orf32, C2orf15, C4A, C4B, C4B_2, C4orf46, CA11, CADM3, CASP8, CBLC, CCDC122, CCDC183, CCKBR, CCL21, CCNG2, CDAN1, CENPM, CFAP61, CHMP4B, CLDN23, CMPK2, CNTN5, CNTNAP5, CNTROB,
COL9A1, COPG2, CPT1B, CREB3L4, CRTC2, CSNK2A1, CTXN1, CUEDC1, CXCR3, CYB561A3, CYTH4, DBX1, DCAF7, DCLK2, DCTN3, DENND4B, DIXDC1, DKKL1, DLL4, DNAJC4, DPCD, DUSP4, EFNB2, EGOT, EIF4E3,
ELAVL2, ELMO1, ELP1, EML3, EOMES, ERP27, FALEC, FAM186B, FAU, FBLN7, FBXL15, FBXL19, FBXW7, FCGR1A, FCGR1BP, FCGR1CP, FCRLB, FEN1, FGD2, FGF5, FGFR2, FILIP1, FOSB, FOXP1, FOXP3,
GABARAPL2, GABRA4, GALNT4, GAPDHS, GAS2L3, GBX2, GFAP, GK2, GMPPA, GSE1, H19, HABP4, HCK, HDDC3, HDX, HIPK3, HOXA-AS3, HOXB6, HOXB7, HOXB9, HOXC9, HPCAL4, HTRA2, IGSF10, IGSF11,
IGSF22, IL1RAPL1, IMPA1, INHBB, IP6K1, IRAG1, IRX2-DT, ITGB3BP, JDP2, JKAMP, KALRN, KIRREL3, KLHL23, KLHL33, KPLCE, KRT14, KRT16, KRT222, KRT31, KRT33A, KRT33B, KRT34, KRT73, KYAT1, L3MBTL3,
LAMB1, LBX2-AS1, LDB1, LIFR, LIN28B, LINC00619, LINC02026, LINC02052, LINC02900, LINGO1, LINGO4, LITATS1, LIX1L, LMF2, LMO1, LMOD2, LOC100129617, LOC100130691, LOC100130872, LOC100287010, LOC401463, LOC554206, LRRC38, LTBP3, LTK,
LY6G6F, MAB21L4, MAP3K14-AS1, MAP3K9, MAPK9, MARK4, MECOM, MEI1, MEIS2, MGAT3, MID2, MIR1226, MIR1244-1, MIR1244-2, MIR1244-3, MIR1247, MIR1251, MIR137, MIR181A1HG, MIR23A, MIR23AHG, MIR24-2, MIR2682, MIR27A, MIR3158-2,
MIR320A, MIR3591, MIR3650, MIR3659, MIR3679, MIR424, MIR4312, MIR4322, MIR4439, MIR4736, MIR4751, MIR4800, MIR488, MIR503, MIR503HG, MIR671, MIR675, MIR936, MOSPD1, MOV10, MPDU1, MPPED2, MRM1, MSH5, MSH5-SAPCD1,
MTMR7, MTSS2, MUC1, MYBPH, MYH1, NACA, NAGK, NAPA-AS1, NDP, NELFE, NEURL2, NHLH1, NOL4, NPAS2, NR5A1, NSUN2, NTN4, NTS, NUDT22, NUP160, OPA1, OR10AD1, OR6N1, OTOP2, OTP,
PALB2, PARD3B, PAX4, PBX2, PBXIP1, PCDHB4, PFN1, PGS1, PHF12, PITPNM2-AS1, PITX2, PLA2G3, PLAC1, PLCB4, PLCG1, PLEC, PLEKHD1, PNKP, POLH, POU3F4, POU6F1, PPP1CA, PPP2R2B, PPTC7, PRCD,
PRDM8, PRELP, PRG3, PRKAA1, PROSER3, PRR7-AS1, PSMB9, PTGER3, PTGES2-DT, PTK2, PYY, RAB24, RAP2A, RBMS3, RBP5, RCOR2, RDH5, REEP4, RELCH, RFTN1, RGS10, RGS16, RIOX1, RNF13, RNF220,
RNU6ATAC, ROBO3, RPS17, SALL2, SAPCD1, SCFD2, SCN2B, SEMA4A, SEMA6D, SERBP1, SETD1B, SFMBT1, SHC1, SIN3A, SIRAL1, SLC11A1, SLC15A3, SLC17A6, SLC1A4, SLC22A7, SLC25A11, SLC25A22, SLC25A43, SLC25A5-AS1, SLC27A3,
SMARCC1, SMIM20, SNIP1, SNORA3A, SNORA3B, SNORA70C, SNORD103C, SNORD58C, SNORD98, SNRPD2, SOX5, SP4, SPACDR, SPOCK1, SPON2, SPOP, SRA1, SSPN, ST8SIA6, STOML2, STRA6, STXBP1, SUGP2, SUMO1, SYNPO,
SYPL2, SZT2, TAAR3P, TAC3, TBCC, TCF4, TCIRG1, TGDS, TGFB3, TLCD3B, TLK2, TLL1, TMEM141, TMEM175, TMIE, TOMM40, TOMM6, TOP1, TOPORS, TP53, TPM3, TPP1, TRAK1, TRPV6, TSC22D3,
TSHZ1, TSPAN31, TTC36, TUBA4B, UBE2I, UBFD1, UBR3, UCK2, USP1, USP19, VAT1, VAV1, VCPIP1, VSIG10L, WDR13, WDR36, WDR44, WDR47, WHR1, WT1, YPEL4, ZBTB18, ZCWPW1, ZDHHC9, ZFYVE9,
ZMYND11, ZNF219, ZNF276, ZNF787
